positive regulation of Ras protein signal transduction
Macaca mulatta, Gene Ontology annotations

Any process that activates or increases the frequency, rate or extent of Ras protein signal transduction.

Identifier: GO:0046579
Synonyms: up regulation of Ras protein signal transduction; up-regulation of Ras protein signal transduction; upregulation of Ras protein signal transduction
Parent terms: is a regulation of Ras protein signal transduction; is a positive regulation of small GTPase mediated signal transduction
Regulates: positively regulates Ras protein signal transduction
Aspect: biological process
Evidence codes: IEA electronic annotation

Genes annotated directly: involved in, IEA (13):
RASGEF1A NTRK1 A0A1D5QE29 PICALM RASGRP1 NOTCH2 IGF1 FGF10 SHOC2 NOTCH1 EPO WHR1 MMD2
